Organism: Drosophila melanogaster
Source: Alliance of Genome Resources curated wild-type expression

Genes expressed here (1):
- amon (amontillado): (third instar larval stage, in situ reporter) PMID:27749829

Structure: larval TrpA1 BCM neuron
Neuron that expresses TrpA1 and has a cell body in the medial part of the central region of the larval brain.
Identifier: FBbt:00047256
Parent terms: is a supraesophageal ganglion neuron; is a larval TrpA1 neuron; is a larval CNS neuron
